PMC10330983-ab-22-0432-Supplementary-Table-9.pdf-92-PRKACB PRKACB
Homo sapiens, Enrichr library Rummagene kinases

Study: PMC10330983
Set type: gene sets mined from supplementary tables of open-access papers
Resource: https://rummagene.com/

Genes (12):
PRDM5, PPP3CA, PPP4R2, PPIL4, PPARGC1B, PPP3CC, PPFIA2, PPA2, PPM1H, PPP2R2B, PPEF1, PRDM4
